microRNA set: UGUGCUU
Species: Sus scrofa
Database: miEAA, miRBase Seed family mature

microRNAs (3):
ssc-miR-218 ssc-miR-218-5p ssc-miR-218b
